# Stargardt disease

Organism: Homo sapiens
Source: GenCC gene-disease validity submissions

Genes (4):
- ABCA4 (ATP binding cassette subfamily A member 4): supportive (autosomal dominant, Orphanet) PMID:20633576
- C19orf44 (chromosome 19 open reading frame 44): supportive (autosomal dominant, Orphanet) PMID:40744518
- ELOVL4 (ELOVL fatty acid elongase 4): supportive (autosomal dominant, Orphanet) PMID:20633576
- PROM1 (prominin 1): supportive (autosomal dominant, Orphanet) PMID:18654668

Identifier: MONDO:0019353
